Gene set: PMC4367559 F1
Species: Homo sapiens
Database: Enrichr library PFOCR Pathways 2023
Study: PMC4367559
Set type: genes read from a pathway figure of a published paper
Resource: https://pfocr.wikipathways.org/

Genes (12):
- GRB2 (growth factor receptor bound protein 2)
- BAD (BCL2 associated agonist of cell death)
- ALK (ALK receptor tyrosine kinase)
- MET (MET proto-oncogene, receptor tyrosine kinase)
- EGFR (epidermal growth factor receptor)
- SHE (Src homology 2 domain containing E)
- EGF (epidermal growth factor)
- SOS1 (SOS Ras/Rac guanine nucleotide exchange factor 1)
- SRC (SRC proto-oncogene, non-receptor tyrosine kinase)
- HGF (hepatocyte growth factor)
- MTOR (mechanistic target of rapamycin kinase)
- GAB1 (GRB2 associated binding protein 1)
